Hypertension, Pregnancy-Induced
Homo sapiens, Harmonizome dataset HuGE Navigator Gene-Phenotype Associations

Set type: phenotype
Association: gene-phenotype associations by automated GWAS curation
Measurement: genetic association by text-mining

Genes (48):
- IGF1R (insulin like growth factor 1 receptor)
- VEGFA (vascular endothelial growth factor A)
- ANXA5 (annexin A5)
- SERPINE1 (serpin family E member 1)
- HSD11B1 (hydroxysteroid 11-beta dehydrogenase 1)
- MMP9 (matrix metallopeptidase 9)
- F11 (coagulation factor XI)
- IL6 (interleukin 6)
- CETP (cholesteryl ester transfer protein)
- ADM (adrenomedullin)
- LEPR (leptin receptor)
- ESR1 (estrogen receptor 1)
- TGFB3 (transforming growth factor beta 3)
- LRP8 (LDL receptor related protein 8)
- ANGPT1 (angiopoietin 1)
- APOC3 (apolipoprotein C3)
- DBH (dopamine beta-hydroxylase)
- ADD1 (adducin 1)
- MTHFR (methylenetetrahydrofolate reductase)
- HSD3B1 (hydroxy-delta-5-steroid dehydrogenase, 3 beta- and steroid delta-isomerase 1)
- PON1 (paraoxonase 1)
- PGR (progesterone receptor)
- VDR (vitamin D receptor)
- EDN1 (endothelin 1)
- MMP2 (matrix metallopeptidase 2)
- F2 (coagulation factor II, thrombin)
- LIPC (lipase C, hepatic type)
- HSD11B2 (hydroxysteroid 11-beta dehydrogenase 2)
- FCGR2B (Fc gamma receptor IIb)
- PPARG (peroxisome proliferator activated receptor gamma)
- ADRB2 (adrenoceptor beta 2)
- AGTR1 (angiotensin II receptor type 1)
- LPL (lipoprotein lipase)
- F5 (coagulation factor V)
- ADIPOQ (adiponectin, C1Q and collagen domain containing)
- CYP19A1 (cytochrome P450 family 19 subfamily A member 1)
- ECE1 (endothelin converting enzyme 1)
- NOS3 (nitric oxide synthase 3)
- CYP11B2 (cytochrome P450 family 11 subfamily B member 2)
- AGT (angiotensinogen)
- KDR (kinase insert domain receptor)
- APOE (apolipoprotein E)
- LEP (leptin)
- ACE (angiotensin I converting enzyme)
- LIPE (lipase E, hormone sensitive type)
- NOS2 (nitric oxide synthase 2)
- TNF (tumor necrosis factor)
- HSD3B2 (hydroxy-delta-5-steroid dehydrogenase, 3 beta- and steroid delta-isomerase 2)
